# fibrinogen binding

Organism: Mus musculus
Source: Gene Ontology annotations
Aspect: molecular function
Evidence codes: IBA biological aspect of ancestor; IDA direct assay; IEA electronic annotation; ISO sequence orthology

Binding to fibrinogen, a highly soluble hexameric glycoprotein complex that is found in blood plasma and is converted to fibrin by thrombin in the coagulation cascade.

Genes annotated directly (7):
- Thbs1 (thrombospondin 1): enables, ISO
- Fbln1 (fibulin 1): enables, IEA; ISO
- Itgb3 (integrin beta 3): contributes to, IBA; ISO; IEA
- Cd47 (CD47 antigen (Rh-related antigen, integrin-associated signal transducer)): enables, ISO
- Itga2b (integrin alpha 2b): enables, ISO; IEA
- Mfap2 (microfibrillar-associated protein 2): enables, IDA PMID:18281502
- Cdh5 (cadherin 5): enables, IEA; ISO

Identifier: GO:0070051
Parent terms: is a protein-containing complex binding
